Organism: Mus musculus (genes given as human orthologs)
Source: Harmonizome dataset Allen Brain Atlas Adult Mouse Brain Tissue Gene Expression Profiles
Set type: tissue
Association: gene-tissue associations by differential expression of gene across tissues
Measurement: gene expression by in situ hybridization

High expression (1477):
CBX6, ZKSCAN1, POLG, RYR2, EZH1, SLC7A14, CNNM1, NAA40, VPS13C, PROX1, RBM15, SORBS1, SAFB2, WDR77, SRSF10, EDEM2, MTA1, TNPO2, RANBP6, UNC5A, GPR34, CDC23, UBE2D1, NOP58, DTWD2,
ANXA6, BMS1, RNF169, TRIM44, RPS14, NXT2, RPS15A, CERS6, LRP1B, ADAMTS17, CTSA, MED17, SNRPA1, CRTC1, TRIT1, KLF13, SEC23IP, MAP3K2, VPS13B, TASOR, MED16, EHD1, NT5C1A, PHIP, PPP1CB,
NCK1, SF3A3, BABAM2, SUSD4, NCOA3, CRLF1, THG1L, FAM220A, LYST, OGA, SPNS2, PDE4DIP, ACAP2, C1QL2, DRG1, NMT1, FBXO21, SHISA9, IPPK, IFT20, MED13, C2CD5, RASAL2, EPHA7, LRRTM4,
UMPS, RNF114, STX6, CYS1, ZFPM2, CARMIL1, PPFIA2, CSDE1, PPP1R13B, PCGF6, PIP4K2C, CRY1, KMT5B, CLVS2, MGA, CHMP3, GCDH, CDC42BPA, HDAC1, HNRNPM, TRPC6, ZNF566, YPEL4, COX20, MEIOB,
MAPK1, VCF1, GFOD1, TARDBP, RBM12B, FYN, PIP5K1A, DMRTA1, MAZ, GNG10, PRDM5, PITPNM2, NSUN7, KDM4C, TNRC6C, SNTB2, RNF19A, CNOT8, ANXA11, FAM117B, BCL7A, STX2, ZSWIM4, CYP7B1, BDNF,
DHRS7B, LINGO2, GTSF1, H2AZ2, TUB, NUP133, MED25, PHRF1, CBFB, DSP, GDF1, TSC2, RYR1, ACVR1, SLC16A7, OLFM4, CWC27, SLC4A7, RTF2, SKIC8, TNFRSF25, ACOT13, TSSK4, FOXK1, HOXC8,
RFX3, ARHGAP20, INTS6, MSL2, GPD2, MIB1, SYT17, MFAP3, EDC4, TTLL6, SRRT, ORC6, MADD, SACK1C, ARSJ, CHCHD3, NARF, ZNF644, RBM26, MARK2, TAF1A, MEGF9, SNRPD1, HNRNPAB, FGF17,
MINDY3, B4GALT4, KCNK6, UBN1, CREBBP, PLAUR, HDGFL2, NUCKS1, USP34, MTMR12, NPRL3, SNX15, MTMR1, MAPK3, SYS1, ISLR2, TBP, ITGA7, CRYGS, LCT, UBALD2, KBTBD7, RAP2B, NUP214, TRIM32,
EME1, PUS7L, DIMT1, DCPS, MAT2A, ARPC2, ARFGAP1, NRG2, GMPPA, MPHOSPH10, TCP11L2, KCNJ3, MAS1, EPN2, CUL9, AUTS2, XPR1, NXPH2, NTNG2, RAB40B, GNL1, PGAM5, EMG1, ELMO2, ZNF280D,
FHIP1A, STX5, RALGAPA2, JRKL, ZPLD1, SH3GL1, CADM2, ABI1, EML5, IP6K2, TRIM2, TNIK, HEBP1, NUDT13, TAFA2, UBALD1, DUSP4, NOTCH1, ZNF592, C1R, TTC28, RASL10A, PPP1R1A, PLEKHG5, GLG1,
MMD, RSL1D1, TDP1, PRDM2, DOCK10, WDFY1, THNSL2, CUL3, CLOCK, VPS4B, COPZ1, CLCN3, VIRMA, DHX33, TDO2, TRMU, IL1RAP, N4BP1, CDH9, DGKI, TNR, GATAD2B, MED13L, FNIP2, RCCD1,
ZNF646, FAM135B, ST6GALNAC3, WASF1, MARK3, ZNF106, GTF2F1, RO60, ZNF597, AP3B2, RFX2, MMD2, TMEM108, TOLLIP, CSNK1A1, SLC25A51, KLHL22, CSF2RA, SMAD3, TYK2, SPATA2, SHPRH, MFN2, RPL18A, WDR64,
SEC24D, ORAI2, SMOC2, KCTD4, TENT4B, C1orf198, PIK3R2, PNKP, BAG4, SEC31B, TTC13, MAGI2, SETD3, PRDM15, NSD3, GLO1, RAPGEF5, XRN1, YTHDF1, TXNDC9, ZFTA, CLP1, ZC3H11A, TNF, NTF3,
KIAA0232, ELK1, MXD4, SMARCA5, CCNL1, HMBOX1, DOT1L, PPP4R2, WNT7B, RPS10, TOB2, SDCBP, CCDC85A, ATP6V1F, BRD2, SEMA5A, NOP53, ELP2, FAM163B, JPH1, AEBP2, MFSD8, FOXRED2, POMGNT1, ZC3HAV1,
MIB2, SS18, MSX2, KMT5A, TMEM243, ROGDI, RCC2, FAU, CPOX, TOGARAM1, MPRIP, SP3, MPV17, GTPBP10, RAB5B, CDKL3, ACTG1, BLZF1, CD8A, UQCC4, UBE2E2, KBTBD2, EXTL2, CIITA, KCNU1,
MED12L, VEGFD, GARRE1, ABHD17C, FBXO25, SIPA1L3, RSBN1L, STAG2, PLEKHM3, RPRD1A, GSE1, MRPS9, DDX41, ELP1, EHD3, RAB11FIP2, DDX21, CBFA2T3, PLK5, ADAM15, NOC4L, CNKSR2, POLR2J, FAABTP, GPD1,
RAB5C, LGI1, COQ8A, PPRC1, WDR91, RNASE11, NUFIP2, KCTD6, QRICH1, MS4A2, DIXDC1, FRY, HNRNPH1, LDAH, PTPRA, GBA2, ZBTB17, PRP4K, IQGAP2, HTR4, TSSK1B, KCTD21, SMARCAD1, SAP30BP, SLC6A15,
ATXN7L2, RNASE12, UNC79, SYT14, DERL1, API5, GET3, PCNX4, RRAS2, ZMAT2, TSGA10, GLIS3, RACK1, DHX32, HAUS5, ZFP90, ANKRD44, SCN8A, GSPT1, FAM216A, UBP1, RAD52, BCLAF1, MVP, FXR2,
FYCO1, CCDC71L, CAMTA2, UBXN1, SIAH1, ABCB10, LY6D, CGAS, SIN3B, PXYLP1, CBR4, CRMP1, LRFN5, SORT1, ITGAM, ARMCX2, TMEM8B, PSMA1, CFP, PER3, TIMMDC1, SLC39A6, ANKS1B, GALNT17, CASP16P,
MLLT6, TMEM80, RHOT2, CLEC16A, ZBTB43, WDR75, CYC1, LIN7C, FER, PEA15, PARP2, CLK4, BTAF1, WFIKKN1, NDUFAF3, REV1, MTG2, OAZ1, KCTD13, TTC5, RBM10, SCN3B, OR52B2, SNTG1, GLRX2,
TAB2, SKIC3, RPSA, KCNJ11, PIP5K1B, FHIP2A, ZEB1, STXBP6, AGO2, TBC1D20, HEY1, ZNF189, PPAT, LONRF3, RTP1, ST18, GNG2, NHSL1, ITM2B, OR6K2, OR10P1, RPS26, DUSP12, NCOR1, DUSP7,
ARHGAP21, RLF, EID1, ZC3H3, R3HDM4, PSMB2, CACNA1E, SESTD1, ELL, WAC, NUMBL, SIM2, PUM2, PLEKHA2, TFIP11, AGO1, WDR13, SFMBT1, AK5, SLC12A6, ARCN1, MTR, NOL4L, METTL8, SLC25A42,
ECD, MCM6, NFIX, RNF34, TIA1, GRIN2A, LHFPL2, ZEB2, NOB1, SFI1, FREY1, IFT140, STK11, SLITRK3, PPP1R26, TNKS2, SAR1A, USP13, OR2T1, ZHX3, ENOPH1, TRIM11, HECTD4, TOP1, EVC,
SSU72, NR2C2, DKC1, DUSP19, USF2, FAM114A2, YIPF3, MYNN, FBXW11, NME6, ARID4A, COG4, AKT3, ZNF668, SLC29A4, NR2C2AP, PPP6R1, UBQLN4, C8A, ACBD7, ZFP1, DPM1, SREK1, ZBTB25, NPY1R,
EXOC3, CDK4, SERPINB8, MROH6, CFL2, TRAPPC11, DNAJC14, C1orf210, MOB3A, LONP1, NCAPD3, HDAC10, ZNF565, MCL1, YTHDC1, PRR29, H2AC4, KCTD5, MTDH, RIC1, SLC26A4, PCDHA13, CZIB, EPOR, MAU2,
SEC11A, POLR3GL, SYN3, EHMT1, ARHGAP39, NFIA, MAK16, POLR3E, SYNGAP1, THOC2, MED14, MEX3D, MICALL1, TIMM23, XPA, AQP3, C6orf62, ATP4B, GPN1, TMED9, RPE65, DAPK1, PTPN21, C11orf68, CCBE1,
SUZ12, SPSB1, CLSTN2, SLC38A5, ARL6IP1, CTDSP2, PDS5A, TCEANC2, PSMF1, ATP13A1, VPS45, DCAKD, BCL2L13, ADCY1, FAM161B, FAM110B, KLHL41, NEK8, KDM6B, GYPC, DSCAML1, PCDHB8, CCDC66, VPS16, MAPK7,
TGIF2, TMC1, TMEM150A, SERINC4, SLC25A27, NFATC2, GABRA5, SMAD4, YIPF1, PAQR9, SLC25A23, CDON, LMX1A, NCALD, SHKBP1, JDP2, MICAL2, KLHL28, ZDHHC24, HAGH, SHLD2, KATNA1, UGGT2, TRMT13, NFIB,
SH3YL1, MSL1, NUP93, PORCN, PCMTD2, VPS26B, BBX, SPATA25, TOR1A, KLHL9, NADK, AMER3, TFF1, FBXO34, RNF141, GGT7, NASP, CMTM2, ARPC1A, TTYH3, HEATR5B, CNOT9, RPL22, RB1CC1, ZNF18,
RIIAD1, PCCB, RPTOR, H2BC4, ATP5MK, CNRIP1, SAMM50, CTTN, RICTOR, RPS17, LSM11, STX12, P4HA1, ANKMY1, SNRNP40, PABIR1, ANKRD45, CALU, RHBDL1, EMSY, ROBO2, NUMA1, NUP85, STOX2, CRKL,
SSRP1, SPATA3, FOXO1, RPL23, SYNE4, AGBL1, PTPN11, PTPRJ, RPL4, PHF21A, LRCH2, ZNF512B, ASAP2, SHROOM4, NUDT3, FAM133B, TMEM59L, LRATD2, MMP17, DNAJC17, C19orf18, PRR14, PFAS, MRE11, RNF126,
KRT5, MLF2, UVSSA, MLYCD, CACNA1H, OR51E1, NCBP2, HERC2, IL1R1, NR3C2, THBS3, DUS3L, ZNF335, TRIAP1, SLC66A2, SBF1, TRIM55, CROCC, ARHGEF25, VPS13A, TOR2A, PCDHGA4, AHDC1, CNEP1R1, SIGLEC10,
LOC100506944, TTC36, BRD10, GTF2A1, SKIC2, CXXC4, INTS14, ZMYM2, CDH8, RNF166, VPS35, NME7, RMC1, PCDH19, C11orf52, INTS12, HABP2, RBM22, FABP4, CYTH1, PLCG1, MMP16, H2AZ1, RPL10, SNAP23,
RBM41, KAT6A, UXS1, CCDC47, ZNF707, OR1D2, CD2AP, SLC25A16, MORN2, MRTFA, OR2V2, SRCAP, KCNJ6, METTL9, ZBTB39, ZNF436, ZNF704, GPC2, PYGB, MICOS13, MYEF2, TVP23A, TJP1, HSPA2, TRRAP,
SYCP1, KEL, CPSF6, SF3B3, ZSWIM8, MORF4L1, EP400, PPP6R2, GTPBP1, SGSM2, SRSF1, DCAF13, MTHFD1, TOE1, B3GNT2, PPP1R16B, AGAP2, TELO2, RPS6KB1, NET1, LENG1, RPS3, DDX18, AMBRA1, CPLANE2,
VGLL2, NDUFS4, CRX, SEPTIN5, GARIN1B, MLLT3, YRDC, NUBPL, PARP6, METTL5, MYO3B, FERRY3, SERPINF2, LGALSL, SFSWAP, GPR160, SCNN1A, SEZ6L, ANAPC1, FSIP1, DOHH, ITCH, TMEM150C, COX7A2L, ZNF382,
RGS7BP, C14orf119, GTF2E1, FOXJ2, INTS10, PPIF, C7orf25, PSCA, CHCHD1, SNX2, MRGBP, PSMB10, RELCH, IGHMBP2, CYP11A1, JMJD1C, METTL2A, ZNF235, ANKS6, RFC1, EIF3C, MIER3, NAA35, KMT2C, ZBTB16,
COXFA4L2, GRPEL2, SF3B1, IFNB1, PTCHD4, MATCAP1, RBBP5, DLG3, TMTC2, EEF1AKMT2, MPV17L, SYF2, DNAL4, PPP2R2D, POLDIP3, HNRNPL, ABCE1, LRATD1, NUP188, ZBTB20, UBQLNL, BRK1, MFSD2B, CSNK1G1, EYA3,
VPS33A, TXN2, MRPL30, FLCN, LBX1, NAA25, SUN1, TSEN2, RWDD4, FABP1, PI16, H2BC17, TRERF1, DFFB, BRAP, NOP2, CCDC51, BDP1, CRAMP1, TUBGCP5, PCDHGA5, SOWAHA, GPBP1, SYT7, TRMT2A,
OTUB2, VWA3B, GRAMD2A, BRIX1, THYN1, LOC101929469, DGKA, ANKH, DPH1, SCN3A, TMEM38A, KLHL32, SH3RF2, KSR1, CBX5, DPP9, SDCCAG8, RPL13, NEURL1, POLR2A, YOD1, CPB1, SOBP, FOXN4, BLVRB,
ZC3H4, ERMP1, LRP6, ST7, TIMM21, TUBGCP2, TNFAIP2, PROP1, SMARCD1, KLHL2, CSTF2T, TANC2, PBRM1, ANK3, TIMM13, HNRNPDL, NADSYN1, SNX4, GPC4, ORAI1, RPS6KA2, BZW1, TRUB1, CHN1, LUC7L2,
KIF26B, PLPPR1, CHID1, RAP2A, ZNF407, RPL17, KDM2B, BCL11B, C1orf21, IRS2, HCFC2, PPP1R3B, PKD2, RETREG2, NLN, MTCH1, TBC1D22A, RILP, MTA2, SMARCD2, BRAF, PABPC1, STAG1, SEMA4C, NR1I2,
MAP7D3, MID1, CBFA2T2, PFKFB1, MATR3, MAPKBP1, NFKBIL1, MECP2, JAZF1, SEC16B, IFT122, PYGO1, RNF14, KIF1C, C8orf34, FYB1, XRN2, PCDHGB4, EFHB, COLGALT2, HEATR3, KLHL3, TLK2, UCMA, CNOT6L,
PAN3, FSAF1, POLD3, SIPA1L2, EIF3E, PPP3CA, DAGLA, CDK7, DPF3, SEPTIN2, MTFR1L, RMND5A, RCHY1, MRPS15, NRN1, GTF3C1, SENP3, SEPHS2, ADGRD1, FBXL14, ZNF286A, PCDH20, RNF10, SPX, TEPSIN,
SLC25A40, CDADC1, MAP2K4, TAF15, MBD2, TNFRSF18, NUDT11, CBLB, BOD1, NUP62, PIGS, CCDC90B, FST, GAREM1, AMT, CBLIF, SLC22A1, FUCA1, SYBU, EGLN1, METTL23, TANC1, PSME3, PLPPR5, CCAR2,
ATP6V0E2, LATS1, PPP2R5D, CTR9, DCLRE1C, GPR12, PTP4A1, PCDH8, B9D2, HNRNPC, TIAL1, CHORDC1, FARSA, NEUROD2, SND1, RB1, TNKS, PTPRO, NRN1L, TAFA3, FKBP15, MAP3K4, MMP10, PCDHA3, PDZD11,
DAPP1, KLF3, MSH3, CDC42EP4, MRPL3, CDC26, TESMIN, PPP4R3B, EIF4B, HVCN1, FAT4, NEUROG2, RNF207, DAB1, CPSF7, ADCY2, RFX6, DHX35, RPL27A, WEE1, SWSAP1, BPTF, MRI1, IL7R, IK,
NIFK, SRI, CNPY3, DACT1, RTCB, ARF1, CACNG8, HMG20A, MGAT4B, ALG3, MAGEA11, GPRIN1, EIF3H, FMN2, TNNT2, OR1Q1, RTP2, ZPR1, TEN1, PLA2G2F, SPG21, SH3BP5, RFC2, PCIF1, DCUN1D5,
NDC1, SERTAD4, EXOSC10, BTBD2, SUMO2, RNF112, GNL3, SLIT3, ZNF608, ARL5B, CEMIP, SYCP2, TPPP2, RNF182, MPDZ, TAF11, IFI44L, GID4, RINT1, CACFD1, GPR50, ERC1, ANKRD22, ABHD13, PPP3CC,
MRPL1, USP39, CHODL, INPP5J, IFT57, DGKH, XRCC4, CHST15, MED24, BTBD3, LENG9, PALM, EYA1, PKIA, KATNAL1, RCOR2, TAB1, POLR3B, KCNK10, PCK1, PLPPR4, CCAR1, ZHX2, CAMK2B, C11orf96,
NCOR2, CHST1, UBAC1, PPP2R2C, C21orf91, IFITM5, EIF4E3, GSKIP, VHL, NIT1, FAM76A, INSYN1, TMEM116, TSPYL1, GREM1, SLC39A2, SSNA1, DLX4, FBXL18, IFT70B, DDIT4, SMC2, KIF2C, SYNRG, FLAD1,
C2orf76, TRPM3, RAB3IP, CXCL12, DHX29, MTMR3, CPD, SHISA7, FUBP3, RIT1, CNIH4, RAB8A, THAP11, C2CD4C, HEPACAM2, RPS27A, CCDC43, TRIM39, ABCC8, GLCCI1, ZNF558, GPKOW, C9orf85, SPEM1, MPP2,
YTHDC2, PSD, CLN6, DNASE1, PRDM10, KIF3B, YEATS4, FPGS, BRPF1, NBR1, WIPF2, GLIPR2, ZNF146, TM4SF5, ZNF277, MYLK3, GPR137C, PPP1R21, FAM221A, SMARCAL1, RCL1, SPATA13, NSF, TUBGCP6, NOXRED1,
TXLNB, RPS18, NOTO, SYNCRIP, BAZ1B, DNAJA4, RAPGEF6, PPP6R3, CXorf65, OR6N1, SIRAL2, TCHP, FBXO41, ANKRD42, PWWP2B, ASRGL1, AOC2, LALBA, MGAT3, PPIL6, ROCK1, PLA2G5, USF1, PLEKHM2, ACTBL2,
PISD, ZC3H7B, TRMT61A, MAGEE2, GATB, SLC20A2, UTP14C, ZWILCH, WDR25, KANSL1L, LIPH, LY86, DIS3, KDM7A, RIPK2, MIMS2, PHF5A, FCRL1, NSMCE3, CDKL1, METTL1, COPS7A, TADA1, EXOC6, FBXW5,
OR7A17, CFLAR, ATP13A3, TNFAIP6, PCSK5, LMCD1, KPNA4, NCK2, SLC7A6, TNC, FASTKD3, CORO2B, PRM3, DEUP1, STK32C, SH2D5, SOS2, OBP2B, PIAS2, MFSD11, JAKMIP2, TMEM231, GMPR2, TTLL11, USP12,
GML, HSF1, ATP23, TMTC1, SPTBN1, CNNM2, ITPRIPL2, PMPCA, BOP1, GFRA4, TPST1, SERTM1, RPL26, WIPI1, SYNPR, WIZ, SLC44A5, CLK3, KMT2E, NVL, PPM1H, EIF3M, DNASE1L2, LIN37, TEX9,
ENDOV, FASTKD1, PIK3CB, MLLT10, ARFGAP2, CCDC9B, KCNK4, SRP68, DHX40, PAGR1, HNRNPK, PREB, ADGB, SLC30A2, FAM81B, PRMT7, PCDHGA1, ERCC6L2, ATP2B3, TRIM40, NSD2, ARHGAP17, DCX, MTERF3, TIMM44,
AVPR2, TRIP13, DYNLT1, FLVCR1, FAM219B, TMEM68, PCDHGB2, ZNF711, TOX4, SSBP3, ADAMTSL1, LY6G5B, STON1, DYRK1B, RAB8B, VPS36, CPSF1, ATP2B1, SKI, DGKE, LMNB2, ORC2, ME3, KCTD16, NT5E,
SPATA2L, NEU1

Low expression (150):
- STAC2 (SH3 and cysteine rich domain 2)
- SLC44A4 (solute carrier family 44 member 4)
- TSHZ2 (teashirt zinc finger homeobox 2)
- FOXD1 (forkhead box D1)
- NELFE (negative elongation factor complex member E)
- NTRK2 (neurotrophic receptor tyrosine kinase 2)
- SULT4A1 (sulfotransferase family 4A member 1)
- SEZ6L2 (seizure related 6 homolog like 2)
- HSP90AB1 (heat shock protein 90 alpha family class B member 1)
- FAM234A (family with sequence similarity 234 member A)
- CASKIN2 (CASK interacting protein 2)
- CCN2 (cellular communication network factor 2)
- CDS1 (CDP-diacylglycerol synthase 1)
- PDE3B (phosphodiesterase 3B)
- CMC2 (C-X9-C motif containing 2)
- SPOCK1 (SPARC (osteonectin), cwcv and kazal like domains proteoglycan 1)
- RASSF7 (Ras association domain family member 7)
- PLET1 (placenta expressed transcript 1)
- IMPA2 (inositol monophosphatase 2)
- SHH (sonic hedgehog signaling molecule)
- TMEM240 (transmembrane protein 240)
- LGMN (legumain)
- OMG (oligodendrocyte myelin glycoprotein)
- ELOC (elongin C)
- KRT7 (keratin 7)
- KRT26 (keratin 26)
- VPS37A (VPS37A subunit of ESCRT-I)
- RUSC2 (RUN and SH3 domain containing 2)
- NMUR2 (neuromedin U receptor 2)
- MT-ND3 (mitochondrially encoded NADH dehydrogenase 3)
- HOXD8 (homeobox D8)
- NAA16 (N-alpha-acetyltransferase 16, NatA auxiliary subunit)
- SMPD1 (sphingomyelin phosphodiesterase 1)
- SNX5 (sorting nexin 5)
- CCDC78 (coiled-coil domain containing 78)
- CFAP263 (cilia and flagella associated protein 263)
- GABRA6 (gamma-aminobutyric acid type A receptor subunit alpha6)
- VPREB3 (V-set pre-B cell surrogate light chain 3)
- SDF2 (stromal cell derived factor 2)
- RUNX1 (RUNX family transcription factor 1)
- KCNK13 (potassium two pore domain channel subfamily K member 13)
- ARL11 (ARF like GTPase 11)
- AADAC (arylacetamide deacetylase)
- PLLP (plasmolipin)
- SLC30A9 (solute carrier family 30 member 9)
- TMEM97 (transmembrane protein 97)
- SSPOP (SCO-spondin, pseudogene)
- DNAJB12 (DnaJ heat shock protein family (Hsp40) member B12)
- SACK1H (scaffolding CK1 anchoring protein H)
- VAT1L (vesicle amine transport 1 like)
- LDOC1 (LDOC1 regulator of NFKB signaling)
- SLC5A11 (solute carrier family 5 member 11)
- HIP1 (huntingtin interacting protein 1)
- FBRS (fibrosin)
- STMN2 (stathmin 2)
- MCOLN3 (mucolipin TRP cation channel 3)
- TXN (thioredoxin)
- MCRIP2 (MAPK regulated corepressor interacting protein 2)
- CDHR2 (cadherin related family member 2)
- BLM (BLM RecQ like helicase)
- MMRN2 (multimerin 2)
- ARHGAP26 (Rho GTPase activating protein 26)
- CNTFR (ciliary neurotrophic factor receptor)
- MAP2K2 (mitogen-activated protein kinase kinase 2)
- COL4A4 (collagen type IV alpha 4 chain)
- APBB1 (amyloid beta precursor protein binding family B member 1)
- RIPPLY3 (ripply transcriptional repressor 3)
- PTN (pleiotrophin)
- APP (amyloid beta precursor protein)
- ATP6V1C1 (ATPase H+ transporting V1 subunit C1)
- SPOCK2 (SPARC (osteonectin), cwcv and kazal like domains proteoglycan 2)
- ARMC12 (armadillo repeat containing 12)
- C12orf60 (chromosome 12 open reading frame 60)
- HDLBP (high density lipoprotein binding protein)
- DAD1 (defender against cell death 1)
- TSC22D1 (TSC22 domain family member 1)
- CPE (carboxypeptidase E)
- ENPP2 (ectonucleotide pyrophosphatase/phosphodiesterase 2)
- LANCL1 (LanC like glutathione S-transferase 1)
- SNRPD2 (small nuclear ribonucleoprotein D2 polypeptide)
- CATSPERG (catsper channel auxiliary subunit gamma)
- ESS2 (ess-2 spliceosome associated protein)
- IFNAR1 (interferon alpha and beta receptor subunit 1)
- TMEM94 (transmembrane protein 94)
- GNG11 (G protein subunit gamma 11)
- NDUFA6 (NADH:ubiquinone oxidoreductase subunit A6)
- TRIQK (triple QxxK/R motif containing)
- CLCN6 (Cl-/H+ antiporter 6)
- BLTP3A (bridge-like lipid transfer protein family member 3A)
- EPB41L3 (erythrocyte membrane protein band 4.1 like 3)
- CLEC1B (C-type lectin domain family 1 member B)
- SLC16A4 (solute carrier family 16 member 4)
- ASIC1 (acid sensing ion channel subunit 1)
- EIF2B3 (eukaryotic translation initiation factor 2B subunit gamma)
- BNIP3 (BCL2 interacting protein 3)
- DLK1 (delta like non-canonical Notch ligand 1)
- ETV6 (ETS variant transcription factor 6)
- SPACA4 (sperm acrosome associated 4)
- DNAI3 (dynein axonemal intermediate chain 3)
- QPRT (quinolinate phosphoribosyltransferase)
- RAB9A (RAB9A, member RAS oncogene family)
- DTNBP1 (dystrobrevin binding protein 1)
- C14orf180 (chromosome 14 open reading frame 180)
- TRIM66 (tripartite motif containing 66)
- NUDCD3 (NudC domain containing 3)
- EPB42 (erythrocyte membrane protein band 4.2)
- LPAR5 (lysophosphatidic acid receptor 5)
- ROPN1L (rhophilin associated tail protein 1 like)
- CHGA (chromogranin A)
- POLR3C (RNA polymerase III subunit C)
- GRIA4 (glutamate ionotropic receptor AMPA type subunit 4)
- PATZ1 (POZ/BTB and AT hook containing zinc finger 1)
- FLYWCH2 (FLYWCH family member 2)
- FUCA2 (alpha-L-fucosidase 2)
- ACTA1 (actin alpha 1, skeletal muscle)
- NAP1L2 (nucleosome assembly protein 1 like 2)
- DLX1 (distal-less homeobox 1)
- STXBP1 (syntaxin binding protein 1)
- MOS (MOS proto-oncogene, serine/threonine kinase)
- CDC34 (cell division cycle 34, ubiquitin conjugating enzyme)
- TRPC4AP (transient receptor potential cation channel subfamily C member 4 associated protein)
- TMCC2 (transmembrane and coiled-coil domain family 2)
- KARS1 (lysyl-tRNA synthetase 1)
- SEPTIN14 (septin 14)
- STX1B (syntaxin 1B)
- RFXANK (regulatory factor X associated ankyrin containing protein)
- SPG11 (SPG11 vesicle trafficking associated, spatacsin)
- RAB7A (RAB7A, member RAS oncogene family)
- CST5 (cystatin D)
- CD200R1 (CD200 receptor 1)
- ARL4A (ARF like GTPase 4A)
- BAG2 (BAG cochaperone 2)
- RNF130 (ring finger protein 130)
- LMTK3 (lemur tail kinase 3)
- CTSK (cathepsin K)
- TIMM22 (translocase of inner mitochondrial membrane 22)
- FGF8 (fibroblast growth factor 8)
- CLU (clusterin)
- COMTD1 (catechol-O-methyltransferase domain containing 1)
- NR4A2 (nuclear receptor subfamily 4 group A member 2)
- EFHD2 (EF-hand domain family member D2)
- DMAC2 (distal membrane arm assembly component 2)
- FKBP6 (FKBP prolyl isomerase family member 6 (inactive))
- BSG (basigin (Ok blood group))
- HSPA4L (heat shock protein family A (Hsp70) member 4 like)
- SYPL1 (synaptophysin like 1)
- GOT1 (glutamic-oxaloacetic transaminase 1)
- TENT5D (terminal nucleotidyltransferase 5D)
- RSPO4 (R-spondin 4)
- COX6B1 (cytochrome c oxidase subunit 6B1)

Set: superficial dorsofrontal area
